microRNA set: positive regulation of NAD(P)H oxidase activity (GO:0033864)
Species: Mus musculus
Database: miEAA, GO Annotations indirect mature

microRNAs (4):
- mmu-miR-34b-5p
- mmu-miR-30e-5p
- mmu-miR-451a
- mmu-miR-3102-5p
